GO term: tRNA 4-demethylwyosine alpha-amino-alpha-carboxypropyltransferase activity
Species: Schizosaccharomyces pombe
Database: Gene Ontology annotations
Description: Catalysis of the reaction: S-adenosyl-L-methionine + 4-demethylwyosine37 in tRNAPhe = 5'-S-methyl-5'-thioadenosine + H+ + 7-[(3S)-3-amino-3-carboxypropyl]-4-demethylwyosine37 in tRNAPhe.
Identifier: GO:0102522
Parent terms: is a transferase activity, transferring alkyl or aryl (other than methyl) groups; is a catalytic activity, acting on a tRNA
Aspect: molecular function
Evidence codes: IEA electronic annotation; ISO sequence orthology

Genes annotated directly (1):
- trm12 (tRNA 4-demethylwyosine alpha-amino-alpha-carboxypropyltransferase Trm12): enables, IEA; ISO
